DNM1
Homo sapiens, Harmonizome dataset Pathway Commons Protein-Protein Interactions

dynamin 1. This gene encodes a member of the dynamin subfamily of GTP-binding proteins. The encoded protein possesses unique mechanochemical properties used to tubulate and sever membranes, and is involved in clathrin-mediated endocytosis and other vesicular trafficking processes. Actin and other cytoskeletal proteins act as binding partners for the encoded protein, which can also self-assemble leading to stimulation of GTPase activity. More than sixty highly conserved copies of the 3' region of this gene are found elsewhere in the genome, particularly on chromosomes Y and 15. Alternatively spliced transcript variants encoding different isoforms have been described. [provided by RefSeq, Jul 2008] (NCBI Entrez Gene Database, 1759)

Link: http://www.ncbi.nlm.nih.gov/gene/1759
Set type: interacting protein
Association: protein-protein associations from low-throughput or high-throughput protein-protein interaction data
Measurement: association by data aggregation

Genes (779):
TUBAL3, DIAPH1, GUK1, UQCRC2, ATP5F1B, MYH9, ABL1, SH3GL2, SPTAN1, PLOD1, DHCR7, LRRC8C, GNAT3, CCT7, RPS3A, GRB2, GAPDH, SCAMP3, QDPR, FBXO2, PPIA, TUBB4B, ADAM2, GNA13, HBA2,
UCHL1, PSMD14, CKM, TRAP1, CHI3L1, H2BC17, MDH1, ODR4, UBASH3A, GIT1, BOLA2, HNRNPF, CKMT1A, HADHB, HLA-DRB5, FRS2, SLC5A3, GSTM1, TSG101, ATP6V1A, PPP1CC, LRPPRC, NUDT3, ATR, TRIM21,
TUBB4A, ANXA2, POTEKP, RRM1, POLR1E, TCOF1, PSMA3, CRISPLD2, YWHAB, OXCT1, UBE2V1, PSMD7, GPC4, EXOC1, P4HB, PDCD6IP, AP2A1, SLC3A2, ILKAP, TPP1, EIF3H, ERLIN1, IMPDH2, CRYAB, NUCLEOLIN,
VPS35, PCP4L1, LANCL1, PABPC3, PFKP, AFG3L2, DOCK8, HLA-DQA2, ALDH18A1, STAT3, CKB, ROCK2, H4C6, RAB11FIP5, IPO5, ITSN1, CUL4A, IGHG1, PACSIN2, VAV3, XRCC6, HNRNPD, NOSTRIN, MAPRE1, CPT1A,
SH3BP4, TUBA4A, LRP1B, MOGS, ZRANB2, HLA-DQB2, TUBA1A, ATP2B4, ATP1A1, ZMPSTE24, SH3GL3, MYO1F, CABIN1, EPS15L1, NRDC, UBE2I, CDIPT, GRIN2D, COPE, CNTNAP2, PCBP2, EEF2, RGS19, STXBP2, SDC3,
BIN1, PSMD11, IRS2, FAF2, MYL12B, DCTN2, IRS4, EEF1A2, DNAJA2, YWHAQ, ZYX, CD2AP, HARS1, CANX, FSCN1, ARHGAP12, NOMO1, EXOC4, ATP1A2, BAG6, PFKL, CXCL11, EEF1G, PSTPIP2, PIK3R3,
PSMA7, UBA7, PSMC4, MED31, PLAA, OGDH, PFKFB3, COPG1, KHSRP, TPM4, GAREM1, PIK3AP1, TJP2, NISCH, MAG, PABPC1, CXCR2, EMD, KIRREL1, POLR1C, PRDX1, PGD, PPP2CB, CAPZA1, UBA52,
DNM2, PGAM1, WIPF3, AP1B1, IDH2, ACTN2, YES1, NAP1L1, ATP2A2, EGF, CPLX1, ANGPT2, RARS1, PLIN3, FGD6, ATP2B1, HSP90AA1, PRMT1, DSP, YWHAZ, PSMA4, PLS1, ELMO2, MAP1B, SPINDOC,
EIF5A, EIF4A1, FH, KIF26A, STK38, PPA2, PSMC3, CNOT10, CUL4B, PEBP1, HEATR3, APEH, GFPT1, LMAN2, CTPS1, TNPO1, CCT3, ALYREF, PSMC6, RPS6KA3, ENO3, CAP1, CSRP1, THBS1, CNOT11,
PPP2R2A, AGPAT5, KIF5B, SLC1A5, PSMB7, DCD, NPM1, ZWILCH, H2AC21, ESYT2, DLL4, NTRK1, ATXN10, CSK, HNRNPA2B1, DNMBP, PSMB3, LPCAT2, DYNC1LI2, RGS3, ATP6V1G2, ASAP1, GARS1, PSMD6, ERGIC3,
CLINT1, CARS1, XRCC5, ALDH1L2, CKAP4, ERLIN2, NME2, PRKCA, QARS, PRKDC, CSTF3, BABAM2, FER, TUBB, PSMD13, KPNB1, ECH1, CLIC3, WDR44, PSMA5, SRRM2, AP3B1, PSMB6, TTYH2, ARRB2,
OGDHL, TUBB8, LRP4, STAMBP, PTPN12, TUBA1C, IRF2BPL, MOB4, SH3BGRL2, DYNLL1, PRKACB, ASPH, CTTN, GNAI2, RBBP4, ATL3, CNOT3, NDUFS1, PIK3R1, SCYL1, ROCK1, CAMK2D, LIMA1, CALM1, FAU,
NONO, CCT6A, DHRS2, UBE2DNL, IKBKG, ADK, POLR1G, PSMD2, AP2M1, ATP4A, RPS6KA1, CEP290, ITGA11, IKBKB, STXBP1, FLNC, SNRPD1, FASN, SUMO1, CALB1, CALCOCO2, PACSIN1, HSPB1, FANCD2, GDI1,
DTD1, RADIL, OTULINL, M6PR, RPS6KA2, GFAP, CYFIP2, ATP1A4, MSH2, DHX9, GIPC1, TUBA1B, LTN1, EIF4A2, NCK1, ALAD, DOCK4, GALK1, TUBA4B, DHX15, PSMB1, SNX9, SEC63, ERC2, EIF4B,
SLC25A6, HSP90AB4P, PLS3, SART3, PSMD12, HNRNPA3, KHDRBS1, SAG, POLD1, MRPL16, PSMB5, HGS, ARHGEF7, HLA-DPA1, HADHA, DNAJA1, SNRPA1, CLGN, UBE3C, ATP6V1H, HSPA9, KLC1, SH3GL1, NCKAP1, ACTG2,
XPO7, SPATA24, APLP1, IMMT, CCT8, EPS15, FNBP1, DPYSL2, NCSTN, HNRNPK, AP2S1, SOS2, PGK1, YWHAH, VARS1, GDI2, CALD1, ESYT1, MYO1C, SLC25A24, PRR4, ASAP2, IPO7, UBE2K, IPO8,
SKP1, TUBA3C, PIK3R2, NCAPG, PRKACA, EIF4G1, FDFT1, VAMP2, COPA, XPO4, RBBP6, COPG2, RNPEP, PHGDH, ATP2A1, LOX, SLC25A13, FKBP8, MSR1, EIF4G3, SMARCB1, NME1, PCBP1, SUN2, IQGAP3,
GRB10, RPL22, LASP1, TMPO, EIF3D, AP2B1, CSE1L, SNAP25, ARHGAP20, COPB2, TAB1, NEFM, ACLY, HLA-DRB1, PAICS, MTA2, INPPL1, ALB, GFPT2, PEA15, DRC4, SLC7A5, HSPA5, LY96, PTPRJ,
TLR4, NUP188, SH3KBP1, MAPK1, DARS1, CARD9, XPOT, HSPA8, VCP, HTT, APP, LRRK2, SH3BP1, L1CAM, RCN2, CPSF6, RPLP0, DGKZ, DGKG, CLTA, ATP2A3, PACSIN3, SYN1, PSMD1, EFTUD2,
SCYL2, CAT, TUFM, PPP1CA, TIMM50, PSMA1, MCM2, DDB1, PABPC4, OLA1, MPRIP, CXCL9, POLR1A, ATP2B2, SNX18, UNG, ALDOA, PTPN11, GRIN1, NEFL, SLC25A12, RPS17, JAG2, BCR, DNM1L,
RAB3C, GAREM2, AP2A2, NOLC1, ARR3, DKC1, DLL1, RRBP1, DDAH1, SEC16A, EGFR, TRIM28, GAB2, HSP90AB1, MAP3K5, SYNCRIP, TPI1, LPCAT1, WDR6, TUBB3, PPP1CB, CBL, PPP3R1, PRKCD, ATP6V1B2,
EEF1D, CAPN2, MAP4K5, NCKAP1L, KTN1, HAT1, SCCPDH, UBC, ASB13, SERPINH1, IARS1, CTPS2, JAG1, TECR, ALDH2, HSPA6, ACTN4, PAFAH1B1, NGF, CSN2, KCTD12, CYRIA, LCP1, ABCD1, NOTCH1,
LDHAL6A, AIMP1, SCFD2, THRAP3, GNAO1, PDHA1, ATP1A3, FLNA, NSF, MYO1E, ACTBL2, PTPN18, AGER, PIAS1, PSMB2, BCLAF1, FAR1, CLIC4, CEP126, AHCY, CDK5, SFXN3, WIPF1, IKBIP, HSP90AA2P,
TWF2, CORO7, XPO1, TUBB1, GNA12, ANKAR, CXCR3, PKM, UBB, IDH1, CCT2, GNAI3, CXCR1, BUB3, GAB1, YWHAE, OPLAH, GRK2, EXOC5, COLGALT1, GSN, NPM3, RBM10, CXCL10, CYRIB,
HNRNPR, SYNJ1, PPM1A, MCM6, SEC23B, GEMIN2, WASL, GNAS, PDIA6, CD14, DYRK1A, HLA-DRB3, ATG7, TBXA2R, RACK1, MBP, PSMA6, ACTN1, CDC37, IQCB1, ACOT8, PPP5C, SLAIN2, EFNB1, GRK3,
MYH1, SLC25A5, SH3PXD2A, RAB35, HSP90AB2P, PSMD3, DNM3, GART, CAB39, HSP90AA4P, SYN2, TUBB6, SGPL1, COPB1, HNRNPH1, TARS1, CPA1, IPO9, PRKAG1, CCT5, ACTG1, APBB1, DHCR24, CXCL12, RANBP9,
VDAC2, ERRFI1, ACTN3, DSG1, MCM4, HSPD1, PRMT5, ATP2B3, LARS1, SLC25A3, RAB14, TBC1D2, FYCO1, SHC1, GMPS, VIM, H3-3A, CLTC, DOCK5, IGF2BP1, ITGB2, GNAL, SRC, PFDN2, CAND1,
TEC, SF3B2, MAP3K10, CD74, SF3A1, ARHGEF2, KIF5C, ARAP1, HACD3, F2R, PIK3CA, SVOPL, DGKE, HLA-DRA, SIRPA, RAB1A, FLG2, UBA1, NIBAN1, NCK2, CBLB, SH2D5, UBE3B, AP3D1, EEF1A1,
ATP5F1A, SQOR, IGF2BP2, CNGA3, WIPF2, HSP90B1, DDOST, GEMIN4, AARS1, AMPH, ARHGAP4, USP15, HUNK, ARRB1, KARS1, CALU, TNPO2, PPT1, SERPINB8, YWHAG, PSMC5, ACTB, PPM1B, ATAD3A, HRNR,
PIK3C2B, SMN2, MARS1, PIK3CB, PSMA2, SOS1, SH3GLB1, PLCG1, TUBB2A, DNAJC9, EIF3B, SH3PXD2B, MYCBP, CAV1, DNAH1, SURF4, HNRNPM, NOP10, DYNC1I2, SRPRA, PTK2B, BZW2, PFN2, PIN4, CXCR4,
RNH1, HLA-DPB1, YBX1, WASHC5, SDHA, TRIP13, HLA-DQA1, PTCH2, ACTA1, CYFIP1, WDR77, MAP4K3, ATAD1, HLA-DRB4, IRS1, NEK9, H1-2, EIF3F, CSDE1, XRCC4, HIRIP3, KIF5A, GNAI1, ATAD3C, HLA-DQB1,
BPNT1, PCP4, DLST, PDHB
